Organism: Homo sapiens
Source: Alliance of Genome Resources disease annotations
Evidence codes: IAGP association of genotype and phenotype

Associated genes (1):
- SMARCD1 (SWI/SNF related BAF chromatin remodeling complex subunit D1): implicated, IAGP

Disease: Coffin-Siris syndrome 11
A Coffin-Siris syndrome characterized by global developmental delay and impaired intellectual development associated with hypotonia, feeding difficulties, and variable dysmorphic features that has material basis in heterozygous mutation in the SMARCD1 gene on chromosome 12q13.12.
Identifier: DOID:0112372
Synonyms: CSS11
Parent terms: is a Coffin-Siris syndrome
